Gene list: incision
Species: Homo sapiens
Database: Harmonizome dataset GeneRIF Biological Term Annotations
Set type: biological term
Association: gene-biological term associations from literature-supported statements describing functions of genes
Measurement: association by literature curation

Genes (16):
POLB, PARP1, GEN1, FANCM, H2AX, APEX1, MUS81, NEIL3, ERCC6, ERCC5, ERCC4, ENDOV, RECQL4, ERCC3, OGG1, XRCC1
